Difficulty Walking
Homo sapiens, Harmonizome dataset DisGeNET Gene-Phenotype Associations

Reduced ability to walk (ambulate). (Human Phenotype Ontology, HP_0002355)

Link: https://www.disgenet.org/browser/0/1/0/C0311394
Set type: phenotype
Association: gene-phenotype associations curated from genetic association studies
Measurement: genetic association by data aggregation from genome-wide association and other genetic association studies

Genes (221):
AARS1, ABHD5, ACTA1, ACTL6B, ADAR, ADCY5, AGRN, ALG14, ALG2, ANO5, AP3B2, AP4B1, AP4E1, AP4M1, AP4S1, ARL6IP1, ARSA, ARSI, ARV1, ASAH1, ATP13A2, ATP6V1A, ATP7B, ATRX, B4GALNT1,
BICD2, BIN1, C19orf12, CACNA1A, CACNA1B, CAPN3, CCN6, CHAT, CHCHD10, CIZ1, CLTC, CNKSR2, COASY, COL13A1, COL5A1, COL6A2, CPT1C, CRPPA, CRYAB, CYFIP2, CYP27A1, CYP27B1, CYP2R1, DAG1, DARS2,
DDHD1, DES, DHDDS, DHTKD1, DMD, DNA2, DNM1, DNM2, DPAGT1, DYSF, EEF1A2, EHMT1, EIF2S3, ELOVL5, ERLIN1, ERLIN2, FA2H, FBXO38, FDX2, FGF12, FGF14, FHL1, FKRP, FKTN, FLNC,
FLRT1, GABRB2, GABRG2, GAN, GBA2, GFPT1, GJB1, GJC2, GLE1, GMPPB, GOSR2, GPAA1, GPT2, GRID2, GRIN2B, GRIN2D, GYG1, HACE1, HCN1, HK1, HPCA, HSPB1, HSPB3, HSPB8, IBA57,
IFIH1, IGHMBP2, KBTBD13, KCNA2, KCNB1, KCNC3, KCND3, KLC2, KLHL41, KLHL9, KY, LMNA, LRP12, LRP4, MATR3, MFN2, MICU1, MORC2, MPV17, MSTO1, MT-ATP6, MTMR14, MTRFR, MYF6, MYH7,
MYO9A, MYOT, MYPN, NACC1, NDUFS8, NEB, NECAP1, NF2, NKX2-1, NKX6-2, NOP56, NTRK2, NUBPL, NUS1, ORAI1, PARS2, PDGFB, PDK3, PEX6, PGAP1, PLEKHG5, PMP2, PNPLA2, POMT1, POMT2,
PPP3CA, PRX, PSAP, PYROXD1, RAB11B, RARS1, REEP1, RNASEH2A, RNASEH2B, RNASEH2C, RTN2, RYR1, SACS, SAMHD1, SBF2, SCN2A, SCN3A, SCN8A, SETX, SGCB, SGCD, SH3TC2, SLC13A5, SLC18A3, SLC1A2,
SLC25A1, SLC25A19, SLC30A10, SLC30A9, SLC34A3, SLC52A2, SLC5A7, SMARCB1, SNAP25, SPART, SPAST, SPG11, SPG21, STRADA, STUB1, STXBP1, SUFU, SURF1, SYNGAP1, SYNJ1, SYT2, SZT2, TAF1, TBC1D23, TCAP,
TGM6, TIA1, TK2, TPM2, TPM3, TPP1, TRAK1, TRAPPC11, TREX1, TTBK2, TTN, UBA5, USP9X, VAMP1, VCP, VDR, WARS1, WASHC5, WDR48, WWOX, YWHAG
